Organism: Arabidopsis thaliana
Source: Gene Ontology annotations
Aspect: biological process
Evidence codes: IBA biological aspect of ancestor

Genes annotated directly (3):
- APM1 (aminopeptidase M1): involved in, IBA
- AT2G41790 (Insulinase (Peptidase family M16) family protein): involved in, IBA
- AT3G57470 (Insulinase (Peptidase family M16) family protein): involved in, IBA

GO term: peptide catabolic process
The chemical reactions and pathways resulting in the breakdown of peptides, compounds of 2 or more (but usually less than 100) amino acids where the alpha carboxyl group of one is bound to the alpha amino group of another.
Identifier: GO:0043171
Synonyms: peptide breakdown; peptide catabolism; peptide degradation
Parent terms: is a peptide metabolic process; is a catabolic process
